Organism: Homo sapiens
Source: Enrichr library DisGeNET
Set type: genes associated with a disease
Resource: https://www.disgenet.org

Genes (16):
- CYP2C19 (cytochrome P450 family 2 subfamily C member 19)
- NGF (nerve growth factor)
- PPP1R1A (protein phosphatase 1 regulatory inhibitor subunit 1A)
- GNRH1 (gonadotropin releasing hormone 1)
- HMBS (hydroxymethylbilane synthase)
- F3 (coagulation factor III, tissue factor)
- HSPG2 (heparan sulfate proteoglycan 2)
- NAT1 (N-acetyltransferase 1)
- GLI3 (GLI family zinc finger 3)
- AFP (alpha fetoprotein)
- EDN1 (endothelin 1)
- RGS6 (regulator of G protein signaling 6)
- PLAU (plasminogen activator, urokinase)
- NAT2 (N-acetyltransferase 2)
- CXCR3 (C-X-C motif chemokine receptor 3)
- SPECC1L (sperm antigen with calponin homology and coiled-coil domains 1 like)

Gene list: Laryngeal cleft
